Set: H3K4me2 fibroblast of lung hg19
Species: Homo sapiens
Database: Enrichr library ENCODE Histone Modifications 2015
Set type: genes marked by a histone modification in a cell type, from ChIP-seq
Resource: http://genome.ucsc.edu/ENCODE/downloads.html

Genes (2000):
A2M, AARS1, ABAT, ABCA6, ABCB4, ABCB7, ABCC6P1, ABCD2, ABCG4, ABHD1, ABI3, ABLIM1, ABTB1, ACAD8, ACADS, ACAT2, ACBD7, ACOT11, ACOT12, ACOT8, ACTC1, ACTRT3, ACVR2A, ACY1, ADAM32,
ADAT2, ADCY3, ADGB, ADM, ADORA1, ADORA2A-AS1, ADRA1B, AFDN-DT, AFG3L1P, AGMO, AGTPBP1, AHI1, AHI1-DT, AHSA1, AIF1L, AIFM1, AIMP1, AK9, AKAP11, AKAP5, AKR7A2, AKTIP, ALDH1A3, ALDH4A1, ALDOC,
ALG11, ALG2, ALKAL1, ALKBH4, ALKBH6, ALPL, AMER2, AMIGO1, AMN1, AMZ2P1, ANAPC1, ANGPT1, ANKDD1A, ANKEF1, ANKIB1, ANKK1, ANKRA2, ANKRD18DP, ANKRD20A5P, ANKRD24, ANKRD29, ANKRD31, ANKRD35, ANKRD45, ANKRD49,
ANO5, AOX1, AP1S3, AP3B1, AP3B2, APBB2, APCDD1L, APLF, APOBEC3B, APOD, APOM, AQP1, AQP5, ARFGEF1, ARFIP2, ARHGAP11B, ARHGAP22, ARHGAP29, ARHGAP44, ARHGAP45, ARHGDIB, ARHGEF37, ARID3B, ARID4A, ARID4B,
ARL2, ARL2-SNX15, ARMC3, ARMC7, ARMCX2, ARMH4, ARPC4, ARPC4-TTLL3, ARSA, ARSD, ARVCF, ASB16, ASB4, ASB7, ASCC2, ASH1L, ASIC1, ASXL3, ATF6, ATF7IP, ATG10, ATOH1, ATOSA, ATP23, ATP5ME,
ATP5MK, ATP6V0D1, ATP8A2, AUP1, AUTS2, AZIN1, B3GNT4, B3GNT9, BAALC-AS2, BAIAP2, BATF2, BATF3, BBS4, BCAM, BCAS2, BCAS3, BCKDHA, BCO1, BCO2, BCRP2, BCS1L, BEX3, BHLHE22, BICRA, BIN3-IT1,
BIRC3, BLM, BLVRB, BMAL1, BMP3, BMP8A, BMS1, BOLA3, BPNT1, BSCL2, BST1, C10orf53, C10orf67, C10orf95, C11orf65, C12orf60, C16orf86, C17orf107, C18orf54, C1orf115, C1orf174, C1orf35, C1QL3, C1QL4, C1QTNF3,
C1QTNF7, C20orf96, C21orf58, C2CD3, C2orf72, C3AR1, C3orf62, C4orf33, C4orf36, C4orf51, C6orf52, C8orf33, C8orf48, C8orf82, C9orf78, CA3, CACNA1D, CADM2, CAMK2N2, CAMTA2, CAPG, CAPN10, CAPS2, CARMIL3, CASKIN2,
CASP7, CASP8, CASTOR1, CASZ1, CATSPERE, CAVIN4, CBX1, CBY1, CCDC121, CCDC124, CCDC13, CCDC134, CCDC137, CCDC138, CCDC141, CCDC149, CCDC169, CCDC169-SOHLH2, CCDC171, CCDC181, CCDC24, CCDC28A, CCDC68, CCDC81, CCDC85A,
CCDC97, CCNA1, CCNC, CCND2, CCNE2, CCNK, CCR1, CCT6A, CD24, CD2BP2, CD36, CD96, CDC20B, CDCA5, CDCP2, CDH18, CDHR4, CDK19, CDK2AP2, CDKAL1, CDKL2, CDR2L, CDYL2, CECR2, CELSR2,
CENATAC, CENPH, CENPK, CEP135, CEP41, CEP43, CEP57, CEP72, CEP83, CES2, CFAP119, CFAP144, CFAP20DC, CFAP210, CFAP221, CFAP251, CFAP263, CFAP43, CFAP44, CFAP46, CFAP53, CFAP68, CFAP73, CFAP91, CFAP92,
CFAP95, CGN, CGREF1, CH25H, CHAC1, CHCHD10, CHCHD5, CHFR, CHGB, CHMP4C, CHRAC1, CHRDL1, CHST13, CHST4, CHST6, CHST8, CIAO2B, CIAPIN1, CIB2, CIDEA, CIMAP1C, CIMAP3, CIMIP2C, CISH, CITED1,
CLASP1, CLASRP, CLBA1, CLDN3, CLDN7, CLIC2, CLIC6, CLMN, CLOCK, CLP1, CLVS2, CLXN, CLYBL, CMTM3, CNOT6L, CNOT9, CNTROB, COA6, COL11A1, COL14A1, COL21A1, COL23A1, COL25A1, COL27A1, COL4A1,
COL5A3, COLEC11, COMMD10, COPG1, COPG2, COQ5, COQ9, CORO1A, CORO1B, COX10, COX15, CPA4, CPLANE2, CPNE4, CPNE8, CPSF4, CPSF7, CPT1B, CPVL, CR1, CRB1, CREB3L4, CREB5, CREG1, CREG2,
CRIP3, CRYGN, CRYL1, CSF2, CTDP1, CTNS, CTSC, CTSH, CTTNBP2NL, CTU2, CTXN2, CXCL1, CXCL16, CXCL8, CXCR4, CYB561, CYB561D2, CYB5R1, CYP27C1, CYP2J2, CYP39A1, CYTH2, CYTL1, DAPK2, DAW1,
DCAF16, DCHS1, DCHS2, DCTN1, DCUN1D2, DDN, DDO, DDX42, DDX54, DDX55, DDX59, DDX60, DDX60L, DEF6, DEF8, DELE1, DEMA1, DENND6B, DERL2, DERL3, DGAT2, DGCR6, DGKG, DHDH, DHRS4L2,
DHX35, DHX38, DHX57, DHX58, DIAPH3, DIPK1B, DIRAS2, DIRAS3, DIRC3, DIS3L2, DISC1, DISP2, DLX3, DMAC2L, DMD, DNAAF11, DNAAF3, DNAH10, DNAH12, DNAH7, DNAH8, DNAI3, DNAJA3, DNAJC27, DNAJC27-AS1,
DNAJC28, DNASE1L1, DNMT3A, DOCK8, DOLK, DOP1B, DPF2, DPH5, DPY19L2, DPY19L2P3, DPY19L2P4, DPY19L3, DPY30, DPYSL2, DRC1, DRC5, DTD2, DTNBP1, DTX3L, DUS4L, DUSP23, DUSP26, DUSP3, DYNC1I2, DYNLRB1,
DYNLRB2, DYNLT2, DYNLT5, DYSF, E2F4, EBF2, ECPAS, ECT2L, EDA, EEF1AKMT3, EEF1B2, EEF1DP3, EFCAB10, EFCAB12, EFCAB13, EFCAB7, EFCC1, EFNA4, EGF, EGLN3, EGR4, EHHADH, EHMT1, EIF2S1, EIF3I,
EIF3J, EIF4ENIF1, EIF5A, ELAPOR1, ELAVL2, ELFN2, EMC3, EMC4, ENHO, ENO4, ENTPD3, ENTPD3-AS1, ENTPD5, EPB41L4A, EPHX2, EPOP, ERC1, ERC2, ERCC6, ERG, ERICH3, ERICH6, ERICH6B, ERMAP, ERMARD,
ERP29, ETNK2, ETS1, EVI2B, EXOC3, EXOSC7, EXT2, F10, F5, FAHD2A, FAIM2, FAM114A2, FAM117B, FAM120A2P, FAM124B, FAM131B, FAM161A, FAM161B, FAM167A, FAM184B, FAM185A, FAM216A, FAM221B, FAM222A, FAM225A,
FAM24B, FAM24B-CUZD1, FAM47E-STBD1, FAM66B, FAM78A, FAM86C1P, FANCA, FARS2, FASTKD3, FASTKD5, FBLN7, FBXL18, FBXL6, FBXL9P, FBXO16, FBXO27, FBXO4, FCRLA, FCSK, FER1L5, FGF1, FGF14-IT1, FHAD1, FIBIN, FIG4,
FIZ1, FKBP1B, FLJ30679, FLJ35024, FLT3, FLYWCH2, FMC1, FMO5, FMOD, FN3K, FOXA1, FOXC2, FRA10AC1, FREM2, FRMD4B, FRRS1L, FRZB, FSD1, FTCDNL1, FTSJ3, FUCA1, FUZ, FXN, FXYD6-FXYD2, FZD3,
FZD5, GABBR2, GADD45G, GADL1, GAL, GALNT3, GALNT6, GAN, GARIN5A, GART, GAS1, GATAD2A, GATC, GBGT1, GDAP2, GDPD5, GEN1, GFOD2, GFRA2, GGPS1, GGT1, GHDC, GINM1, GIPC1, GJB2,
GJC3, GLI4, GLIDR, GLRA2, GMDS, GMNC, GMPPA, GNMT, GOLGA2, GOLT1A, GOT1, GPAM, GPATCH11, GPC4, GPC5, GPI, GPM6B, GPR161, GPR20, GPR3, GPR75, GPR75-ASB3, GPR83, GPRASP3, GRB14,
GRIA2, GRIA3, GRIPAP1, GRK3, GRPEL1, GRTP1, GSDMD, GSTM4, GSTM5, GSTO2, GSTP1, GSTT1, GTF2F1, GTPBP10, GUCY1A2, GUSBP5, H2AC20, H2AC25, H2AZ2, H2BC11, H2BC18, H2BC8, HACD2, HACL1, HAP1,
HAUS5, HAUS7, HBD, HCAR1, HCG11, HCG25, HDAC11, HDAC4, HDAC9, HEATR5B, HELB, HELQ, HERC3, HES4, HIGD2B, HIP1, HIRA, HIVEP2, HLF, HMGCLL1, HMOX2, HMSD, HMX3, HOATZ, HOGA1,
HOMEZ, HOPX, HORMAD2, HOXA13, HOXB13, HPDL, HPSE, HRK, HS3ST1, HSD11B2, HSD17B14, HSD52, HSPA6, HSPA7, HSPB2, HSPB2-C11orf52, HTR1E, HTR2B, HTT-AS, HYAL3, HYKK, ICOSLG, IDH3B, IDH3G, IDUA,
IER3IP1, IFI16, IFRD1, IFT172, IFT20, IFT22, IFT38, IFT52, IFT56, IGF1, IGF2BP1, IGFBPL1, IGSF9, IKBIP, IKBKB, IKBKG, IL10RA, IL11, IL11RA, IL12RB1, IL22RA1, IMPA2, INPP5F, INPP5J, INPPL1,
INSR, INTS15, IPMK, IRAK4, IRF4, IRGQ, IRX3, IRX4, ISCA2, ISG20, ISM2, ISY1, ISY1-RAB43, ITCH, ITGA10, ITGB3BP, ITPK1-AS1, ITPKA, JAK3, JOSD2, JPH1, JUNB, KANK1, KANK3, KATNAL2,
KBTBD7, KCNAB2, KCNB2, KCNE3, KCNF1, KCNG1, KCNH4, KCNH6, KCNK2, KCNK5, KCNK6, KCNN2, KCNN4, KCNQ5, KCNS1, KCNS2, KCNT1, KCNT2, KCTD13, KCTD19, KCTD5, KDM5B, KIAA0319, KIAA0753, KIAA0825,
KIAA1549, KIF24, KIF5A, KIF9, KIRREL2, KLB, KLC3, KLC4, KLHDC4, KLHDC9, KLHL18, KLHL22, KLHL35, KLHL41, KLRG2, KMO, KMT2E, KMT2E-AS1, KNSTRN, KPTN, KRABD1, KRT222, KRTAP1-5, L3MBTL3, LAGE3,
LAMC3, LARP6, LBR, LCA5, LDAH, LDHC, LENG1, LGR4, LGR5, LHCGR, LHFPL1, LHFPL5, LHPP, LHX6, LINC00102, LINC00161, LINC00336, LINC00471, LINC00473, LINC00475, LINC00482, LINC00954, LINC01530, LINC02872, LINC02880,
LINC02913, LIPH, LIPT1, LLPH, LMNTD1, LNPK, LOC100128054, LOC100128071, LOC100128252, LOC100128398, LOC100128993, LOC100129361, LOC100130093, LOC100130522, LOC100130581, LOC100130950, LOC100130987, LOC100130992, LOC100131067, LOC100131193, LOC100131366, LOC100132111, LOC100132356, LOC100133957, LOC100190938,
LOC100271836, LOC100287015, LOC100287042, LOC100287177, LOC100287482, LOC100287944, LOC100379224, LOC100499227, LOC100505681, LOC100505702, LOC100505715, LOC100506023, LOC100506178, LOC100506385, LOC100506451, LOC100506795, LOC100506930, LOC100506994, LOC100507055, LOC100507064, LOC100507066, LOC100507300, LOC100507462, LOC100507589, LOC100859930,
LOC144486, LOC149773, LOC151174, LOC152742, LOC155060, LOC158572, LOC202781, LOC253039, LOC254128, LOC283104, LOC283143, LOC283194, LOC283481, LOC283683, LOC284385, LOC284648, LOC284688, LOC284798, LOC285375, LOC285540, LOC286189, LOC286190, LOC375190, LOC375196, LOC375295,
LOC387723, LOC389765, LOC391322, LOC392232, LOC399815, LOC401052, LOC401431, LOC401463, LOC439949, LOC442421, LOC494558, LOC641298, LOC643037, LOC643387, LOC643770, LOC643988, LOC644145, LOC644554, LOC644961, LOC645166, LOC645434, LOC647323, LOC648987, LOC728012, LOC728024,
LOC728084, LOC728743, LOC728819, LOC729156, LOC729234, LOC729852, LOC729950, LOC730102, LOC91149, LOC92249, LONRF3, LOXL4, LPCAT3, LPIN2, LRAT, LRFN3, LRGUK, LRR1, LRRC37A3, LRRC40, LRRC56, LRRC71, LRRC8B, LRRC8E, LRRIQ1,
LRRTM1, LRWD1, LSM7, LTBP1, LTBP3, LUZP2, LYAR, LYPD3, LYPD5, LYRM2, LZIC, MACROD1, MAN2C1, MANEAL, MANSC1, MAP1S, MAP2K5, MAP3K13, MAP4K2, MAP7, MAP7D2, MARK2P9, MASTL, MATN3, MAU2,
MCCC2, MCM8, MCOLN3, MCPH1, MCRS1, MCTP1, MDH1, MDK, MDP1, MED11, MEF2B, MEF2D, MEGF10, MEI1, MEOX1, MERTK, METAP1D, METTL26, MEX3A, MFAP3, MFN1, MFSD2B, MGC12916, MGC27382, MICAL1,
MIEN1, MIF4GD, MIR106B, MIR1288, MIR155, MIR212, MIR22, MIR30B, MIR30D, MIR34B, MIR3621, MIR365A, MIR3665, MIR378D2, MIR425, MIR4295, MIR4497, MIR4634, MIR4645, MIR4687, MIR4783, MIR4784, MIR4787, MIR4799, MIR583,
MIR591, MIR596, MIR760, MIR9-1, MIR9-2, MIR933, MIR99AHG, MIRLET7A1, MIRLET7A2, MIS18A, MISO1, MKKS, MLC1, MLF1, MLPH, MMAA, MMP10, MMP3, MOCOS, MOGAT1, MOGS, MORN2, MPI, MPV17L2, MPZL3,
MRE11, MRPL2, MRPL20, MRPL43, MRPL54, MRPL9, MRPS12, MRPS15, MRPS16, MRPS23, MRPS27, MRPS7, MSL3B, MST1R, MT1DP, MT1F, MT1G, MT1M, MT3, MTFR2, MTHFSD, MTIF2, MTNR1B, MTRR, MUSTN1,
MUTYH, MX2, MYCBP, MYO3B, MYO7A, MYORG, MYRIP, MZT2A, MZT2B, N4BP3, NAA15, NAA80, NACAD, NACC1, NADSYN1, NALCN, NAPRT, NCAM2, NCAPD3, NCAPH, NCK1, NDOR1, NDST4, NDUFA11, NDUFA13,
NDUFAF8, NDUFS1, NECAB1, NECTIN1, NEK10, NEK9, NEMP2, NET1, NEURL1, NEURL3, NFE2, NFKBIB, NFS1, NHLRC1, NHLRC4, NHSL2, NICOL1, NIPA1, NIPAL1, NIPAL3, NIPSNAP1, NKAPL, NKRF, NKX2-3, NLRC4,
NMBR, NME6, NMI, NMRAL1, NMRAL2P, NMUR1, NOL3, NOL4, NOL4L, NOP53, NOS1AP, NOTCH1, NOTO, NOVA1, NOXA1, NPAT, NPB, NPRL3, NPY4R, NR1H2, NR4A3, NRG1, NRIP2, NRK, NRROS,
NSMCE1, NSUN5, NTF3, NTHL1, NTPCR, NTRK3, NUCB1, NUDT10, NUDT16, NUDT17, NUGGC, NUP155, NUP88, NUP93, NXF1, NXPH4, OAF, OAS2, OBI1, OLIG2, OPHN1, OPLAH, ORC1, ORMDL1, OSBPL7,
OSCP1, OTUD1, OVOL1, OXGR1, P2RY6, P3H4, PACSIN1, PACSIN3, PADI2, PAF1, PAIP1, PAK1IP1, PAK3, PALD1, PALM2AKAP2, PANK1, PAPSS2, PARP14, PARP16, PAX6-AS1, PAX9, PBX4, PBXIP1, PCBD2, PCDH15,
PCDH9, PCDHA3, PCDHA4, PCDHB1, PCDHB7, PCDHGA1, PCDHGA3, PCDHGA4, PCDHGA5, PCDHGA6, PCDHGA7, PCDHGA9, PCDHGB3, PCDHGB5, PCDHGC5, PCID2, PCLO, PCP4L1, PCSK4, PDCL3, PDE1B, PDE8B, PDGFA, PDGFB, PDK4,
PECR, PELP1, PEMT, PEX11A, PEX26, PEX3, PEX7, PF4, PFKM, PFN3, PGLS, PHB1, PHF24, PHOSPHO1, PHOSPHO2, PHOSPHO2-KLHL23, PHYHD1, PICK1, PIGP, PIGU, PIK3AP1, PIK3R2, PIMREG, PIP5K1B, PJA2,
PKHD1L1, PKP1, PLA2G4C, PLA2G7, PLAAT5, PLAGL1, PLD1, PLEK2, PLEKHH1, PLIN5, PLLP, PLPPR1, PLPPR5, PLS1, PLXNB3, PMS2P5, PMVK, PNMA8A, PNO1, PODNL1, POFUT1, POLD4, POLE4, POLG2, POLK,
POLL, POLR1C, POLR1H, POLR3F, POLR3K, POLRMT, POM121C, POP4, POP5, PORCN, POU2AF3, PPCS, PPIL3, PPM1J, PPOX, PPP1R36, PPP1R3G, PPP1R42, PPP1R7, PPP2R3B, PPWD1, PQBP1, PRCP, PRDM10-DT, PRDM16,
PRDX2, PRDX5, PRECSIT, PRELID1, PREX1, PREX2, PRICKLE3, PRKACB, PRKN, PRMT7, PRORP, PRORSD1P, PROX1, PRPF3, PRPF38A, PRPSAP1, PRR18, PRR29, PRRG4, PRRT4, PRSS35, PRTG, PSD2, PSENEN, PSMB6,
PSMC4, PSMD1, PSMD13, PSMD5, PSME2, PSME3, PTCD2, PTCH2, PTER, PTGR2, PTH2R, PTMS, PTPA, PTPN18, PTPN23, PTRH2, PUS7L, PVR, PXDNL, PXT1, PXYLP1, PYCR1, PYGO1, PYGO2, QARS,
QNG1, QPCTL, QRSL1, QTRT2, R3HDM1, RAB19, RAB22A, RAB27A, RAB39A, RAB3D, RAB40C, RAB4B, RAB4B-EGLN2, RAB5B, RAB6B, RABGGTA, RABIF, RAD51AP1, RAD9A, RAET1G, RAMP2, RAPGEF3, RASL10B, RASL11B, RAVER1,
RB1CC1, RBIS, RBKS, RBM18, RBM24, RBM34, RBM42, RBM7, RBPMS2, RCAN3, RCAN3AS, RDH13, RELN, RERG, RET, RETREG1, RETREG3, RFX3, RFX4, RFX7, RGS1, RGS16, RGS22, RGS7BP, RGS9,
RHBDF2, RHBDL3, RHCG, RHEBL1, RHOD, RHPN1-AS1, RIC8A, RIC8B, RIMKLA, RIPOR3, RIPPLY3, RMND5B, RNASET2, RND1, RNF166, RNF167, RNF175, RNF216P1, RNF43, RNU12, RNU6ATAC, RO60, ROMO1, ROPN1L, RPAP3,
RPF2, RPIA, RPL24, RPL4, RPP25L, RPP40, RPS25, RPS2P32, RPS5, RPS6KA2, RPS6KA5, RPS6KB1, RPSA2, RRM2, RRP9, RSAD2, RSPH1, RSPH14, RSPH4A, RSPO1, RSPRY1, RTKN, RTL3, RTN1, RTN4IP1,
RUBCNL, RUFY4, RUNDC3A, RUNDC3B, RUNX1, RUNX2, RWDD4, S100A3, SAC3D1, SACK1B, SACK1H, SAMD12, SAP30, SAPCD2, SARM1, SARS2, SASS6, SATB2, SCAMP1, SCAMP2, SCARNA16, SCCPDH, SCG3, SCGN, SCIN,
SCLT1, SCML1, SCN5A, SCNN1G, SCP2, SDF2, SDHAF2, SDHAP3, SEC16A, SEC24C, SECTM1, SELENOF, SEMA3B, SEMA3C, SEMA4B, SEMA4C, SEMA4F, SEMA5B, SEMA6C, SENP1, SENP2, SEPHS1, SERF2, SERGEF, SERHL,
SERHL2, SERINC5, SERP2, SERPING1, SETD4, SFR1, SFRP4, SFXN4, SGMS1, SGSH, SGSM1, SH3BGRL2, SH3RF2, SH3YL1, SHC4, SHH, SHISAL2A, SIRAL1, SIRT2, SIRT5, SIX3, SKOR1, SLC10A4, SLC12A9, SLC16A10,
SLC16A12, SLC16A13, SLC16A6, SLC17A5, SLC18B1, SLC19A3, SLC22A16, SLC22A4, SLC24A3, SLC25A14, SLC25A18, SLC25A19, SLC25A21, SLC25A27, SLC25A29, SLC25A40, SLC25A45, SLC25A6, SLC26A11, SLC26A2, SLC26A6, SLC29A1, SLC29A2, SLC2A13, SLC2A14,
SLC30A6, SLC33A2, SLC35B1, SLC35F1, SLC38A4, SLC39A1, SLC39A8, SLC41A1, SLC44A3, SLC46A3, SLC4A11, SLC52A1, SLC52A2, SLC5A6, SLC66A1, SLC66A1LP, SLC66A3, SLC68A1, SLC7A6OS, SLC7A7, SLC9A7P1, SLCO1C1, SLCO2A1, SLEAR, SLF1,
SLFN13, SLITRK2, SMARCD3, SMG7-AS1, SMIM10L2B, SMIM26, SMPD1, SMPD2, SMPX, SMYD5, SNORA14B, SNORA50C, SNORA71D, SNORD101, SNORD28, SNORD50A, SNORD54, SNORD58A, SNORD58C, SNORD59A, SNORD60, SNORD75, SNRNP200, SNRPD3, SNX31,
SNX32, SON, SP2, SPAG5, SPATA32, SPATA33, SPATC1L, SPC25, SPDYA, SPECC1, SPHK1, SPICE1, SPINK2, SPINT1, SPINT2, SPMIP4, SPP1, SPPL2B, SPRY3, SPSB1, SRCAP, SRI, SRSF11, SRSF7, SSH3,
SSMEM1, ST6GALNAC3, ST7-AS1, ST8SIA5, STARD8, STBD1, STEAP1B, STEAP4, STK11, STK11IP, STK32C, STMND1, STON1-GTF2A1L, STRA13, STT3A, STX4, SUGT1P1, SUMF2, SUOX, SUPT3H, SUPT4H1, SUPT6H, SURF1, SURF2, SUSD4,
SUV39H2, SYCE2, SYCP2L, SYDE2, SYF2, SYN1, SYNC, SYNCRIP, SYNGR4, SYT9, SYTL1, SYTL3, TAC1, TAF12, TAF2, TAF6, TAF6L, TANK, TBC1D1, TBC1D16, TBC1D30, TBC1D8, TBCC, TBCE, TBL3,
TBXA2R, TCEANC, TCP11L2, TDRP, TEC, TECPR1, TEDC2, TESMIN, TEX26, TFAP2E, TFDP1, TGIF1, THAP4, THAP7-AS1, THEM6, THNSL1, THOC5, THOC7, THRB, THSD1P1, THUMPD1, THYN1, TIGD3, TIMELESS, TIMM10,
TIMM10B, TIMM8B, TIRAP, TLE2, TLE5, TLR3, TLR5, TLX2, TM6SF1, TM9SF1, TMC5, TMED1, TMEM116, TMEM117, TMEM128, TMEM130, TMEM132E-DT, TMEM138, TMEM145, TMEM147, TMEM164, TMEM169, TMEM196, TMEM203, TMEM208,
TMEM212, TMEM221, TMEM229A, TMEM229B, TMEM232, TMEM234, TMEM243, TMEM260, TMEM45A, TMEM54, TMEM59L, TMEM67, TMEM71, TMEM72-AS1, TMEM80, TMEM86A, TMEM87A, TMSB15B, TMUB2, TMX2, TMX2-CTNND1, TNFAIP1, TNFRSF10D, TNFRSF18, TNFSF18,
TNFSF9, TNK1, TOB2P1, TOMM20L, TOMM5, TOMM70, TOR4A, TOX4, TPD52, TPGS1, TPH2, TPR, TRABD2A, TRAPPC1, TRAPPC3L, TRAPPC4, TRIAP1, TRIB3, TRIM23, TRIM54, TRIOBP, TRIP12, TRMT10A, TRMT10C, TROAP,
TRPV4, TSACC, TSC1, TSEN34, TSG101, TSPAN10, TSPAN33, TSPAN7, TSPAN8, TSSK3, TTC19, TTC23L, TTC29, TTC3, TTC38, TTF2, TTLL13, TTLL6, TTPA, TUBB2A, TUBB3, TUBB4B, TUBG1, TUBGCP2, TUFM,
TUSC3, TVP23C, TVP23C-CDRT4, TWNK, TXNDC17, TYK2, TYMSOS, UBALD1, UBE2D4, UBE2L3, UBL5, UBOX5, UCP1, UFD1, UFSP1, ULBP2, ULBP3, UNC5A, UNC80, UNK, UQCR11, UQCRC2, URGCP, USE1, USP2,
USP20, USP51, UVSSA, VASH1, VAV3, VEGFD, VIT, VMP1, VNN3P, VPS13B, VPS26B, VPS33A, VPS45, VPS50, VPS54, VPS72, VRK3, VSTM2L, VTRNA2-1, VWA3A, VWA3B, WARS2, WASH2P, WASHC2A, WBP11,
WBP2NL, WDFY3-AS2, WDR3, WDR45, WDR54, WDR5B, WDR62, WDR73, WDR90, WHAMM, WHRN, WIF1, WIPF3, WNK3, WSB2, WTIP, WWC1, XAB2, XK, YIPF1, YIPF3, YPEL1, YRDC, ZAR1, ZBBX,
ZBED3, ZBED8L, ZBTB21, ZBTB26, ZBTB3, ZBTB49, ZBTB7A, ZBTB8B, ZC3HAV1, ZCCHC12, ZCCHC17, ZCCHC9, ZDHHC1, ZDHHC14, ZDHHC15, ZDHHC23, ZDHHC3, ZFAND4, ZFAS1, ZFP28, ZFP3, ZFP37, ZFP41, ZFP90, ZFPL1,
ZFYVE9, ZHX2, ZIC1, ZIK1, ZKSCAN5, ZKSCAN8, ZMAT4, ZMPSTE24, ZMYND10, ZMYND15, ZNF10, ZNF132, ZNF141, ZNF142, ZNF174, ZNF177, ZNF204P, ZNF223, ZNF24, ZNF260, ZNF285, ZNF286A, ZNF300, ZNF302, ZNF321P,
ZNF324B, ZNF354B, ZNF358, ZNF365, ZNF382, ZNF391, ZNF397, ZNF420, ZNF43, ZNF432, ZNF440, ZNF444, ZNF454, ZNF474, ZNF487, ZNF491, ZNF510, ZNF525, ZNF527, ZNF528, ZNF529, ZNF532, ZNF559-ZNF177, ZNF562, ZNF564,
ZNF568, ZNF571, ZNF573, ZNF579, ZNF582, ZNF584, ZNF585B, ZNF589, ZNF613, ZNF614, ZNF628, ZNF630, ZNF660, ZNF662, ZNF677, ZNF680, ZNF695, ZNF696, ZNF700, ZNF702P, ZNF724, ZNF747, ZNF76, ZNF77, ZNF783,
ZNF785, ZNF788P, ZNF79, ZNF791, ZNF81, ZNF813, ZNF815P, ZNF829, ZNF833P, ZNF837, ZNF843, ZNF85, ZNF853, ZNF883, ZNHIT3, ZNRF2P1, ZP3, ZSCAN12P1, ZSCAN16, ZSCAN2, ZSCAN22, ZSCAN31, ZSWIM2, ZSWIM3, ZWINT
